Organism: Mus musculus
Source: CellMarker 2.0
Tissue: Bone
Condition: normal

Marker genes (7):
- Alpl (alkaline phosphatase, liver/bone/kidney): reported as ALP; experiment (PMID 31982773)
- Col10a1 (collagen, type X, alpha 1): experiment (PMID 33563697)
- Col1a1 (collagen, type I, alpha 1): experiment (PMID 31982773, 33563697)
- Col2a1 (collagen, type II, alpha 1): experiment (PMID 33563697)
- OCN: experiment (PMID 31982773)
- Runx2 (runt related transcription factor 2): experiment (PMID 31982773)
- Spp1 (secreted phosphoprotein 1): experiment (PMID 31982773)

Cell type: Bone cell, Bone
Cell Ontology: CL:0001035
Papers: Inhibition of CRY2 by STAT3/miRNA-7-5p Promotes Osteoblast Differentiation through Upregulation of CLOCK/BMAL1/P300 Expression. Molecular therapy. Nucleic acids 2020 (PMID 31982773) | Activin A promotes the development of acquired heterotopic ossification and is an effective target for disease attenuation in mice. Science signaling 2021 (PMID 33563697)
